GO0034704 calcium channel complex
Mus musculus, miEAA, miRWalk GO mature

microRNAs (10):
mmu-miR-149-5p mmu-miR-17-5p mmu-miR-19b-3p mmu-miR-24-3p mmu-miR-26a-5p mmu-miR-301b-3p mmu-miR-30e-5p mmu-miR-340-5p mmu-miR-34b-5p mmu-miR-425-5p
